Gene class: Single cell expression cluster 103: Non-specific - Basic cellular processes
Species: Homo sapiens
Database: Human Protein Atlas

Genes (199):
GPRC5D, DDX27, DCUN1D3, HOMER1, CCNT1, UBR5, SAMD4A, SMC5, POLR1H, ATP1B3, ZNF184, PLPP3, LCE2B, B3GNT2, SELENOK, ZBTB21, THAP2, PCNX4, PITPNB, PID1, PHF10, ERF, NAF1, NFATC1, PRMT9,
ATXN7, CNOT9, FOXC2, MLLT11, RBBP8, NUP188, HAS1, GALNT2, VPS37B, SEMA4A, KLF9, ZBTB1, ZNF331, BTAF1, KMT2E, ZNF263, HNRNPU, FKRP, SH3PXD2B, PPP1CB, CTH, APOLD1, DACT1, TXLNG, RBKS,
HES4, RHOB, DENND4A, DCTN4, GPRC5C, TTC19, ID4, CLMP, RNF122, GBF1, EMD, MTHFR, STK24, USP36, SLC16A7, MYC, PANX1, GZF1, EIF4A3, MAT2A, PDGFA, RGS16, MTHFD2, GLA, ESYT2,
CCL2, MARCHF3, RASSF1, KLHL26, UBR1, SLFN11, KLHL21, CDC27, RANBP2, HDX, HES7, LMCD1, OR6C6, USP37, CCNH, LBH, MRTFA, FOXF1, TIPARP, AKR1C1, PCNP, NEK1, ADAMTS4, NFATC2, GFPT2,
ADIRF, ALG13, OAZ2, SPSB1, PGAP1, ST3GAL1, KCNE4, DNAJB9, PPRC1, NGF, NR4A3, FBXO34, DDR2, CRISPLD2, ADRA2A, OSMR, PLEKHA4, AXL, TGIF1, FOXK2, ZHX2, CASP9, SLC1A5, ZBTB35, CCL8,
ALKAL2, IKZF4, HSPA9, DYRK3, YBX3, CEBPD, ARID5A, CYCS, SLC9B2, CFAP161, UAP1, FOSL2, EOLA1, FADS3, LARP4, ENSG00000284292, AASS, CDKN1A, RHOQ, REL, PDK4, PRXL2C, SLC19A2, STRN3, TOB2,
ENSG00000289697, PER1, EIF1B, RGS6, ELOC, SH3PXD2A, ZNF141, MT2A, CH25H, ADAMTS1, ZFAND5, BANP, SLC25A44, GJA4, SLC39A14, NR4A2, CALCA, MRPL32, IL6, ALKBH2, TMEM184C, FN3K, PDPN, GADD45B, PNRC2,
NR4A1, OR11H2, MT1A, GEM, CPSF4L, ABL1, PIGA, AVPR1A, PPIL4, EOLA2, CYP27C1, GLP2R, HUWE1, FBXL7, FGFR1, CUL1, ZMYM2, ECPAS, FGF7, ENSG00000272822, PHLDB2, DNAJC27, MT1M, C4orf33
